Clostridium saccharobutylicum: curated Gene Ontology annotations
Source: UniProt-GOA
Evidence codes: ISS sequence or structural similarity

cytoplasm (cellular component, GO:0005737)
- glnA (Glutamine synthetase): located in, ISS
